Organism: Homo sapiens
Source: Enrichr library lncHUB lncRNA Co-Expression
Set type: genes whose expression correlates most with the named gene across public RNA-seq samples
Resource: https://amp.pharm.mssm.edu/lnchub/

Genes (100):
- DEFB116 (defensin beta 116)
- SCAND1 (SCAN domain containing 1)
- CBY2 (chibby family member 2)
- C19orf73 (chromosome 19 open reading frame 73)
- COX4I1 (cytochrome c oxidase subunit 4I1)
- XIAP (X-linked inhibitor of apoptosis)
- OR4K2 (olfactory receptor family 4 subfamily K member 2)
- GEMIN6 (gem nuclear organelle associated protein 6)
- DHRS11 (dehydrogenase/reductase 11)
- KRT9 (keratin 9)
- LY6G6F (lymphocyte antigen 6 family member G6F)
- OR4C13 (olfactory receptor family 4 subfamily C member 13)
- OR10J5 (olfactory receptor family 10 subfamily J member 5)
- LRRC45 (leucine rich repeat containing 45)
- OR5W2 (olfactory receptor family 5 subfamily W member 2)
- ENGASE (endo-beta-N-acetylglucosaminidase)
- ASCL2 (achaete-scute family bHLH transcription factor 2)
- TAAR5 (trace amine associated receptor 5)
- NUTF2 (nuclear transport factor 2)
- UQCC2 (ubiquinol-cytochrome c reductase complex assembly factor 2)
- MRPL57 (mitochondrial ribosomal protein L57)
- COA3 (cytochrome c oxidase assembly factor 3)
- SAXO5 (stabilizer of axonemal microtubules 5)
- CATSPER4 (cation channel sperm associated 4)
- SPIRE2 (spire type actin nucleation factor 2)
- RALY (RALY heterogeneous nuclear ribonucleoprotein)
- GOLGA8F (golgin A8 family member F)
- PROP1 (PROP paired-like homeobox 1)
- TST (thiosulfate sulfurtransferase)
- MACROD1 (mono-ADP ribosylhydrolase 1)
- SPDYE4 (speedy/RINGO cell cycle regulator family member E4)
- ACOT13 (acyl-CoA thioesterase 13)
- LY6G6D (lymphocyte antigen 6 family member G6D)
- CASP6 (caspase 6)
- TEX55 (testis expressed 55)
- RPP21 (ribonuclease P subunit p21)
- SLC25A10 (solute carrier family 25 member 10)
- LRIT2 (leucine rich repeat, Ig-like and transmembrane domains 2)
- PRAMEF18 (PRAME family member 18)
- OR51V1 (olfactory receptor family 51 subfamily V member 1)
- C20orf173 (chromosome 20 open reading frame 173)
- LY6G6E (lymphocyte antigen 6 family member G6E (pseudogene))
- GLT6D1 (glycosyltransferase 6 domain containing 1)
- MMEL1 (membrane metalloendopeptidase like 1)
- SAPCD1 (suppressor APC domain containing 1)
- APRT (adenine phosphoribosyltransferase)
- SLC25A1 (solute carrier family 25 member 1)
- RTL8A (retrotransposon Gag like 8A)
- OXLD1 (oxidoreductase like domain containing 1)
- LINC01556 (long independently transcribed non-coding RNA 1556)
- HTR3D (5-hydroxytryptamine receptor 3D)
- ANKRD40CL (ANKRD40 C-terminal like)
- DUS1L (dihydrouridine synthase 1 like)
- GOLGA8G (golgin A8 family member G)
- YBX2 (Y-box binding protein 2)
- TRIM39-RPP21 (TRIM39-RPP21 readthrough)
- DAOA (D-amino acid oxidase activator)
- OR4D9 (olfactory receptor family 4 subfamily D member 9)
- SLC35G4 (solute carrier family 35 member G4)
- MRLN (myoregulin)
- OR4C5 (olfactory receptor family 4 subfamily C member 5)
- CCDC183 (coiled-coil domain containing 183)
- LLGL2 (LLGL scribble cell polarity complex component 2)
- MTLN (mitoregulin)
- PTGES3L (prostaglandin E synthase 3 like)
- CYLC2 (cylicin 2)
- GSTT4 (glutathione S-transferase theta 4)
- C6orf136 (chromosome 6 open reading frame 136)
- PIGZ (phosphatidylinositol glycan anchor biosynthesis class Z (Gwada blood group))
- NFILZ (NFIL3 like basic leucine zipper)
- PCYT2 (phosphate cytidylyltransferase 2, ethanolamine)
- CDX2 (caudal type homeobox 2)
- TERB1 (telomere repeat binding bouquet formation protein 1)
- FAM234A (family with sequence similarity 234 member A)
- OR9Q1 (olfactory receptor family 9 subfamily Q member 1)
- TMEM225 (transmembrane protein 225)
- CCHCR1 (coiled-coil alpha-helical rod protein 1)
- MSH5-SAPCD1 (MSH5-SAPCD1 readthrough (NMD candidate))
- ZIM3 (zinc finger imprinted 3)
- EPS8L3 (EPS8 signaling adaptor L3)
- FCSK (fucose kinase)
- PHGR1 (proline, histidine and glycine rich 1)
- CBLL2 (Cbl proto-oncogene like 2)
- PSMC3IP (PSMC3 interacting protein)
- HPRT1 (hypoxanthine phosphoribosyltransferase 1)
- ZNHIT1 (zinc finger HIT-type containing 1)
- SLC35G3 (solute carrier family 35 member G3)
- AKAP4 (A-kinase anchoring protein 4)
- ZDHHC12 (zDHHC palmitoyltransferase 12)
- RDM1 (RAD52 motif containing 1)
- GOLGA6C (golgin A6 family member C)
- ATP5IF1 (ATP synthase inhibitory factor subunit 1)
- MAGIX (MAGI family member, X-linked)
- SETD6 (SET domain containing 6, protein lysine methyltransferase)
- MGAT4D (MGAT4 family member D)
- OR12D3 (olfactory receptor family 12 subfamily D member 3)
- SPATA33 (spermatogenesis associated 33)
- RTL9 (retrotransposon Gag like 9)
- SLC36A3 (solute carrier family 36 member 3)
- MOV10L1 (Mov10 like RNA helicase 1)

Gene set: LINC01643
